# organonitrogen compound catabolic process (GO:1901565)

Organism: Danio rerio
Source: FishEnrichr library GO Biological Process 2018
Set type: genes annotated to a Gene Ontology biological process

Genes (24):
- anpepa (alanyl (membrane) aminopeptidase a)
- anpepb.1 (alanyl aminopeptidase, membrane b, tandem duplicate 1)
- capn3b (calpain 3b)
- clpxa (caseinolytic mitochondrial matrix peptidase chaperone subunit Xa)
- clpxb (caseinolytic mitochondrial matrix peptidase chaperone subunit Xb)
- comta (catechol-O-methyltransferase a)
- comtb (catechol-O-methyltransferase b)
- enpep (glutamyl aminopeptidase)
- erap1a (endoplasmic reticulum aminopeptidase 1a)
- erap1b (endoplasmic reticulum aminopeptidase 1b)
- erap2 (endoplasmic reticulum aminopeptidase 2)
- ggact
- ide (insulin degrading enzyme)
- lnpep (leucyl and cystinyl aminopeptidase)
- npepps (aminopeptidase puromycin sensitive)
- pdxdc1 (pyridoxal-dependent decarboxylase domain containing 1)
- rock2a (rho-associated, coiled-coil containing protein kinase 2a)
- sgpl1 (sphingosine-1-phosphate lyase 1)
- si:ch211-106j24
- si:ch211-276a23
- si:dkey-40g16
- tomt (transmembrane O-methyltransferase)
- trhde
- utp25 (UTP25 small subunit processor component)
